Relations of Homo sapiens ACACA in curated interaction databases, through Pathway Commons

ACACA interacts with AAR2 (BioGRID) [PMID 28515276]; ACACB (BioGRID) [PMID 33961781]; ACBD3 (BioGRID) [PMID 35831314]; ADRM1 (BioGRID) [PMID 35831314]; AGR2 (BioGRID) [PMID 30575818]; AKR1B10 (IntAct/BioGRID) [PMID 18056116]; ANKRD55 (BioGRID) [PMID 31620119]; AP2M1 (BioGRID) [PMID 19380743]; APOC1 (IntAct/BioGRID) [PMID 32296183]; ARF4 (BioGRID) [PMID 35844135]; ARF5 (BioGRID) [PMID 35844135]; ARFGEF1 (BioGRID) [PMID 35831314]; ARHGAP25 (BioGRID) [PMID 26186194]; ARL10 (BioGRID) [PMID 35844135]; ARL4D (BioGRID) [PMID 35844135]; ARL5A (BioGRID) [PMID 35844135]; ARL5B (BioGRID) [PMID 35844135]; ARRB1 (IntAct/BioGRID) [PMID 17620599]; ATF1 (BioGRID) [PMID 25192599]; ATG16L1 (BioGRID) [PMID 37689310]; ATP1B3 (BioGRID) [PMID 24981860]; ATXN1 (IntAct/BioGRID/HPRD) [PMID 16713569]; ATXN3 (BioGRID) [PMID 30455355]; AURKA (BioGRID) [PMID 32989298]; BAP1 (BioGRID) [PMID 35446349].
ACACA interacts with BICD1 (BioGRID) [PMID 28718761]; BMI1 (BioGRID) [PMID 24457600]; BRCA1 (BIND/IntAct/BioGRID/HPRD) [PMID 12360400, 16326698, 16698035, 18452305, 19061860, 24565757 and 2 more]; BTRC (BioGRID) [PMID 37689310]; C15orf48 (BioGRID) [PMID 27499296]; CA9 (BioGRID) [PMID 23181366]; CBL (BioGRID) [PMID 19380743]; CCDC71 (BioGRID) [PMID 33961781]; CCNF (BioGRID) [PMID 33729478, 36114006]; CCT3 (BioGRID) [PMID 22863883]; CD274 (BioGRID) [PMID 32941674, 36376293]; CDC73 (BioGRID) [PMID 24981860]; CDK17 (IntAct/BioGRID) [PMID 32707033]; CDK9 (BioGRID) [PMID 27684187]; CEP135 (IntAct) [PMID 35709258]; CFTR (IntAct) [PMID 36012204]; CHGB (IntAct/BioGRID/HPRD) [PMID 16169070]; CHMP4B (BioGRID) [PMID 31586073]; CHMP5 (BioGRID) [PMID 35831314]; CIAO1 (IntAct) [PMID 17353931]; CKAP2 (BioGRID) [PMID 33961781]; CLEC16A (BioGRID) [PMID 36538041]; CLUAP1 (BioGRID) [PMID 29615496]; CMYA5 (IntAct) [PMID 19343720]; COP1 (BioGRID) [PMID 37689310].
ACACA interacts with COPB1 (BioGRID) [PMID 22863883, 26344197]; COQ9 (BioGRID) [PMID 27499296]; COX5A (BioGRID) [PMID 24981860]; COX7A2 (BioGRID) [PMID 24981860]; CSNK1A1 (IntAct/BioGRID) [PMID 23455922, 27684187]; CSNK1E (IntAct/BioGRID) [PMID 23455922]; CSNK1G3 (IntAct/BioGRID) [PMID 32707033]; CSNK2A1 (HPRD) [PMID 2900140]; CSNK2A2 (HPRD) [PMID 2900140]; CTR9 (BioGRID) [PMID 24981860]; CUL3 (BioGRID) [PMID 35563538]; DAPK3 (IntAct/BioGRID) [PMID 32707033]; DCAF10 (BioGRID) [PMID 37689310]; DCAF12 (BioGRID) [PMID 37689310]; DCAF15 (BioGRID) [PMID 31452512]; DCAF4 (BioGRID) [PMID 37689310]; DCAF6 (BioGRID) [PMID 22863883, 37689310]; DCTN4 (BioGRID) [PMID 28718761]; DDA1 (BioGRID) [PMID 37689310]; DDX3X (IntAct) [PMID 22810585]; DET1 (BioGRID) [PMID 37689310]; DTX2 (BioGRID) [PMID 35198878]; DVL2 (BioGRID) [PMID 34299191]; DYNLT1 (BioGRID) [PMID 28718761]; DYRK2 (IntAct) [PMID 32707033].
ACACA interacts with ECH1 (BioGRID) [PMID 24981860]; EED (BioGRID) [PMID 37689310]; EEF2K (IntAct/BioGRID) [PMID 23455922]; EFTUD2 (BioGRID) [PMID 28515276]; EGFR (BioGRID) [PMID 24797263]; EGLN3 (IntAct/BioGRID) [PMID 26972000, 33961781]; EIF4G1 (BioGRID) [PMID 35831314]; ELP1 (BioGRID) [PMID 18303054]; ENO1 (BioGRID) [PMID 22658674]; EP300 (BioGRID) [PMID 33742100]; EPB41L1 (BioGRID) [PMID 22863883]; ERCC6L (BioGRID) [PMID 22939629]; ESR2 (BioGRID) [PMID 29509190]; FBXO32 (BioGRID) [PMID 33462405]; FBXO6 (BioGRID) [PMID 22268729]; FGF14 (IntAct/BioGRID) [PMID 32296183]; FN1 (IntAct/BioGRID) [PMID 19738201]; FNDC11 (IntAct/BioGRID) [PMID 26186194, 28514442]; FUS (BioGRID) [PMID 25192599]; GABARAP (IntAct) [PMID 20562859]; GAPVD1 (BioGRID) [PMID 35831314]; GIGYF2 (BioGRID) [PMID 35831314]; GNB2 (BioGRID) [PMID 37689310]; GNS (BioGRID) [PMID 35831314]; GOLGA4 (BioGRID) [PMID 35831314].
ACACA interacts with GOPC (BioGRID) [PMID 35831314]; GRB7 (BioGRID) [PMID 34718347]; GRK2 (IntAct/BioGRID) [PMID 23455922, 32707033]; GSK3A (BioGRID) [PMID 36779422]; GSK3B (BioGRID) [PMID 36779422]; H2AX (BioGRID) [PMID 24981860]; H2BC11 (BioGRID) [PMID 24981860]; HDAC1 (BioGRID) [PMID 34709266]; HDAC4 (BioGRID) [PMID 27684187]; HNRNPL (BioGRID) [PMID 28611215]; HOOK1 (BioGRID) [PMID 28718761]; HOOK3 (BioGRID) [PMID 28718761]; HSPA1A (BioGRID) [PMID 32687490]; HSPA1B (BioGRID) [PMID 32687490]; HSPA7 (BioGRID) [PMID 32687490]; HSPA8 (BioGRID) [PMID 32687490, 35831314]; HSPD1 (BioGRID) [PMID 35831314]; HSPH1 (BioGRID) [PMID 35831314]; IARS1 (BioGRID) [PMID 26344197]; IFIT1 (IntAct/BioGRID) [PMID 21642987]; ILK (IntAct/BioGRID) [PMID 17353931, 23455922]; INPPL1 (BioGRID) [PMID 19380743]; KATNAL2 (BioGRID) [PMID 35831314]; KBTBD4 (BioGRID) [PMID 33417871]; KCNK3 (IntAct) [PMID 36012204].
ACACA interacts with KDF1 (BioGRID) [PMID 32239614]; KDM1A (BioGRID) [PMID 34709266]; KDM3B (BioGRID) [PMID 35831314]; KDM6B (BioGRID) [PMID 30224337]; KIF5B (BioGRID) [PMID 22863883]; KLC1 (BioGRID) [PMID 35831314]; LARP7 (BioGRID) [PMID 26725010]; LGALS3BP (IntAct/BioGRID) [PMID 28514442]; LGALS9 (BioGRID) [PMID 31995728]; LIN28A (IntAct) [PMID 34816099]; LIPH (BioGRID) [PMID 26186194]; LRPPRC (BioGRID) [PMID 35831314]; LRRC31 (BioGRID) [PMID 33005030]; LRRK2 (IntAct) [PMID 31046837]; LTN1 (BioGRID) [PMID 29540532]; MAP1LC3B (BioGRID) [PMID 33545068]; MAPT (IntAct) [PMID 26402096, 35063084]; MATR3 (BioGRID) [PMID 35831314]; MCC (IntAct) [PMID 17353931]; MCCC1 (BioGRID) [PMID 24981860]; MCCC2 (BioGRID) [PMID 24981860]; MCM2 (BioGRID) [PMID 35831314]; MCM6 (BioGRID) [PMID 35831314]; MCM7 (BioGRID) [PMID 35831314]; MDM2 (BioGRID) [PMID 24798327].
ACACA interacts with METTL14 (BioGRID) [PMID 36597993]; MID1IP1 (BioGRID) [PMID 33961781]; MLLT1 (BioGRID) [PMID 20431927]; MLLT3 (BioGRID) [PMID 20431927]; MOB3C (BioGRID) [PMID 37536630]; MOV10 (BioGRID) [PMID 22658674]; MYC (IntAct/BioGRID) [PMID 17353931, 21150319, 29467282, 36424410]; MYH10 (BioGRID) [PMID 35831314]; MYH9 (BioGRID) [PMID 35831314]; NAA40 (BioGRID) [PMID 33916271]; NCAPD2 (BioGRID) [PMID 35831314]; NCAPG (BioGRID) [PMID 35831314]; NCAPH (BioGRID) [PMID 35831314]; NCKAP1 (BioGRID) [PMID 35831314]; NDN (BioGRID) [PMID 32529326]; NDUFA4 (BioGRID) [PMID 27499296]; NEIL3 (BioGRID) [PMID 35031058]; NFKB1 (IntAct) [PMID 25609649]; NPM1 (BioGRID) [PMID 20431927]; NPTXR (BioGRID) [PMID 33961781]; NR2C2 (BioGRID) [PMID 30463901]; NRBP1 (BioGRID) [PMID 35831314]; NTRK1 (BioGRID) [PMID 25921289]; NUDCD1 (IntAct) [PMID 29021621]; NUP43 (BioGRID) [PMID 37689310].
ACACA interacts with NUP50 (BioGRID) [PMID 22863883]; NXF1 (BioGRID) [PMID 22658674]; OAS2 (IntAct/BioGRID) [PMID 28514442, 33961781]; ODAPH (IntAct/BioGRID) [PMID 28514442]; OPTN (BioGRID) [PMID 33545068]; OTULIN (BioGRID) [PMID 36398858]; OXSR1 (IntAct/BioGRID) [PMID 32707033]; PAF1 (IntAct/BioGRID) [PMID 24981860]; PC (BioGRID) [PMID 24981860]; PCCA (BioGRID) [PMID 24981860]; PCCB (BioGRID) [PMID 24981860]; PCNA (IntAct) [PMID 26030842]; PER2 (BioGRID) [PMID 35122331]; PGRMC1 (BioGRID) [PMID 24981860]; PHF21A (BioGRID) [PMID 34709266]; PHKG2 (IntAct/BioGRID) [PMID 23455922]; PIGF (BioGRID) [PMID 33961781]; PIGR (BioGRID) [PMID 34638806]; PIH1D1 (BioGRID) [PMID 28515276]; PIK3R2 (BioGRID) [PMID 19380743]; PINK1 (BioGRID) [PMID 31300519]; PLEKHA4 (BioGRID) [PMID 31091453]; PML (BioGRID) [PMID 34795231]; PPM1H (IntAct) [PMID 31663853]; PPP2CA (BioGRID) [PMID 35483524].
ACACA interacts with PPP2R1A (BioGRID) [PMID 35831314]; PPP2R2A (BioGRID) [PMID 35831314]; PPP2R2B (IntAct) [PMID 19156129]; PPP2R5D (BioGRID) [PMID 35483524]; PPP4R3A (BioGRID) [PMID 22863883]; PRKAA1 (IntAct/BioGRID/HPRD) [PMID 7907095, 18480843, 23455922]; PRKAA2 (BioGRID/HPRD) [PMID 11052978, 20562859]; PRKAB1 (BioGRID) [PMID 18480843]; PRKAG1 (BioGRID) [PMID 18480843]; PRKAR1A (IntAct/BioGRID) [PMID 31980649]; PRKAR2A (BioGRID) [PMID 35831314]; PRKCI (BioGRID) [PMID 35831314]; PRKN (BioGRID) [PMID 35256949, 35509820]; PRMT5 (BioGRID) [PMID 35831314]; PSG1 (IntAct/BioGRID) [PMID 26186194, 28514442]; PSMA1 (BioGRID) [PMID 35831314]; PSMA3 (BioGRID) [PMID 35831314]; PSMA5 (BioGRID) [PMID 35831314]; PSMB2 (BioGRID) [PMID 26344197]; PSMB7 (BioGRID) [PMID 22863883, 35831314]; PSMC1 (BioGRID) [PMID 35831314]; PSMC2 (BioGRID) [PMID 35831314]; PSMC3 (BioGRID) [PMID 35831314]; PSMC4 (BioGRID) [PMID 35831314]; PSMC5 (BioGRID) [PMID 35831314].
ACACA interacts with PSMC6 (BioGRID) [PMID 26344197, 35831314]; PSMD1 (BioGRID) [PMID 35831314]; PSMD11 (BioGRID) [PMID 35831314]; PSMD13 (BioGRID) [PMID 35831314]; PSMD2 (BioGRID) [PMID 26344197, 35831314]; PSMD6 (BioGRID) [PMID 35831314]; PTEN (BioGRID) [PMID 21532586]; PXK (IntAct/BioGRID) [PMID 32707033]; RARA (BioGRID) [PMID 20431927]; RBBP4 (BioGRID) [PMID 37689310]; RBBP7 (BioGRID) [PMID 37689310]; RBX1 (BioGRID) [PMID 30349055]; RCOR1 (BioGRID) [PMID 34709266]; RHBDD2 (IntAct) [PMID 32296183]; RIGI (BioGRID) [PMID 32513696]; RIOK2 (IntAct/BioGRID) [PMID 23455922]; RNF113A (BioGRID) [PMID 35819319]; RNF123 (BioGRID) [PMID 29676528]; RNF2 (BioGRID) [PMID 24457600]; RNH1 (BioGRID) [PMID 35831314]; RPL27A (IntAct/BioGRID) [PMID 30021884]; RPS6KA1 (IntAct/BioGRID) [PMID 23455922, 32707033]; RPS6KB2 (IntAct/BioGRID) [PMID 32707033]; RUFY1 (BioGRID) [PMID 36282215]; SAR1A (BioGRID) [PMID 35844135].
ACACA interacts with SAR1B (BioGRID) [PMID 35844135]; SART1 (BioGRID) [PMID 35831314]; SGCZ (IntAct/BioGRID) [PMID 26186194, 28514442]; SH3GL3 (IntAct/BioGRID) [PMID 31980649]; SHC1 (BioGRID) [PMID 19380743]; SIK2 (IntAct) [PMID 27478041]; SIRT1 (IntAct/BioGRID) [PMID 19343720]; SIRT6 (BioGRID) [PMID 34244565]; SIRT7 (BioGRID) [PMID 22586326]; SLC4A1AP (BioGRID) [PMID 35831314]; SMC2 (BioGRID) [PMID 35831314]; SMC4 (BioGRID) [PMID 35831314]; SNRNP40 (BioGRID) [PMID 37689310]; SNRPA (BioGRID) [PMID 35831314]; SOCS6 (BioGRID) [PMID 26186194]; SPAG9 (BioGRID) [PMID 35831314]; SPHK1 (IntAct) [PMID 25216046]; SPRTN (BioGRID) [PMID 33567341]; SSBP2 (BioGRID) [PMID 19759019]; STAU1 (BioGRID) [PMID 30948266, 36232890]; STIP1 (BioGRID) [PMID 33239621]; STK25 (IntAct/BioGRID) [PMID 23455922]; STK3 (IntAct/BioGRID) [PMID 23455922]; STK4 (IntAct) [PMID 23386615]; SUZ12 (BioGRID) [PMID 24457600].
ACACA interacts with TBX5 (BioGRID) [PMID 35182466]; TGFB1 (BioGRID) [PMID 27684187]; TGM2 (BioGRID) [PMID 35831314]; THRSP (BioGRID) [PMID 33961781]; TJP2 (BioGRID) [PMID 35831314]; TOP3B (BioGRID) [PMID 34329467, 35748872]; TOR1AIP2 (BioGRID) [PMID 37689310]; TP53 (BioGRID) [PMID 31152661]; TRIB1 (BioGRID) [PMID 34128473]; TRIB2 (BioGRID) [PMID 34128473]; TRIB3 (BioGRID) [PMID 34128473]; TRIM23 (BioGRID) [PMID 35844135]; TRIM25 (BioGRID) [PMID 29117863]; TRIM28 (BioGRID) [PMID 29955894]; TRIM67 (BioGRID) [PMID 36215168]; UBASH3B (BioGRID) [PMID 19380743]; UBC (BioGRID) [PMID 27182664]; UBE2N (BioGRID) [PMID 18678647]; UBE3A (BioGRID) [PMID 35831314]; UPF3B (BioGRID) [PMID 35831314]; USP53 (BioGRID) [PMID 35654790]; VCP (BioGRID) [PMID 23383273]; VDAC1 (BioGRID) [PMID 24981860]; VIRMA (BioGRID) [PMID 29507755]; VTA1 (BioGRID) [PMID 35831314].
ACACA interacts with WDR5 (BioGRID) [PMID 37689310]; WDTC1 (BioGRID) [PMID 37689310]; YWHAQ (IntAct/BioGRID) [PMID 36931259]; ZDHHC5 (IntAct) [PMID 31402609]; ZNF746 (BioGRID) [PMID 25315684]; ZRANB1 (BioGRID) [PMID 33853758, 35944360].